Heteroscodra maculata: curated Gene Ontology annotations
Source: UniProt-GOA
Evidence codes: EXP inferred from experiment; IDA direct assay

extracellular region (cellular component, GO:0005576)
- C0HKD0 (Pi-theraphotoxin-Hm3a): located in, EXP PMID:28327374
- P60993 (Kappa-theraphotoxin-Hm2a): located in, EXP PMID:12065754
- P0DOC5 (Delta-theraphotoxin-Hm1b): located in, EXP PMID:27281198
- P60992 (Delta-theraphotoxin-Hm1a): located in, EXP PMID:27281198; located in, EXP PMID:12065754

sodium channel regulator activity (molecular function, GO:0017080)
- P0DOC5: enables, IDA PMID:27281198
- P60992: enables, IDA PMID:27281198

toxin activity (molecular function, GO:0090729)
- P0DOC5: enables, IDA PMID:27281198
- P60992: enables, IDA PMID:27281198

venom-mediated activation of voltage-gated sodium channel activity (biological process, GO:0044494)
- P0DOC5: involved in, IDA PMID:27281198
- P60992: involved in, IDA PMID:27281198
